# hypogonadotropic hypogonadism 15 with or without anosmia

Organism: Homo sapiens
Source: GenCC gene-disease validity submissions

Genes (1):
- HS6ST1 (heparan sulfate 6-O-sulfotransferase 1): limited (autosomal dominant, Ambry Genetics); limited (unknown, Labcorp Genetics (formerly Invitae)) PMID:21700882 PMID:23643382; limited (unknown, Laboratory for Molecular Medicine)

Identifier: MONDO:0013946
